Organism: Xenopus laevis
Source: Xenbase phenotype annotations

Genes whose perturbation gives this phenotype (3):
- pax6.L (paired box 6 L homeolog): CRISPR PMID:31872467
- pax6.S (paired box 6 S homeolog): CRISPR PMID:31872467
- tbc1d32.L (TBC1 domain family member 32 L homeolog): morpholino injection PMID:37768732

Phenotype: decreased size of the photoreceptor layer
An abnormal reduction in the size of the photoreceptor layer.
Identifier: XPO:0128875
Synonyms: abnormally small photoreceptor layer
